furosemide pharmacodynamics pathway
Rattus norvegicus, Rat Genome Database Pathway Ontology annotations

The pathway of furosemide-target interaction and of the biochemical or physiological responses to drug. The drug blocks the luminal sodium-potassium-chloride symporter in the thick ascending limb of the loop of Henle. Furosemide is used in the treatment of hypertension and edema.  Genetic variations can cause differences in the response of the organism to the drug.

Identifier: PW:0002016
Parent terms: is a furosemide drug pathway
Evidence codes: ISO sequence orthology

Genes annotated directly: ISO from SMPDB (33):
- Slc1a1 (solute carrier family 1 member 1)
- Slc7a6 (solute carrier family 7 member 6)
- Clcnka (chloride voltage-gated channel Ka)
- Scnn1a (sodium channel epithelial 1 subunit alpha)
- Slc7a8 (solute carrier family 7 member 8)
- Slc7a5 (solute carrier family 7 member 5)
- Atp1a4 (ATPase Na+/K+ transporting subunit alpha 4)
- Slc12a3 (solute carrier family 12 member 3)
- Scnn1g (sodium channel epithelial 1 subunit gamma)
- Aqp2 (aquaporin 2)
- Aqp1 (aquaporin 1)
- Slc7a9 (solute carrier family 7 member 9)
- Slc22a6 (solute carrier family 22 member 6)
- Atp1b4 (ATPase Na+/K+ transporting family member beta 4)
- Scnn1b (sodium channel epithelial 1 subunit beta)
- Slc12a6 (solute carrier family 12, member 6)
- Atp1a3 (ATPase Na+/K+ transporting subunit alpha 3)
- Atp1a1 (ATPase Na+/K+ transporting subunit alpha 1)
- Slc7a7 (solute carrier family 7 member 7)
- Slc22a2 (solute carrier family 22 member 2)
- Atp1a2 (ATPase Na+/K+ transporting subunit alpha 2)
- Slc3a2 (solute carrier family 3 member 2)
- Aqp3 (aquaporin 3 (Gill blood group))
- Slc12a1 (solute carrier family 12 member 1)
- Fxyd2 (FXYD domain-containing ion transport regulator 2)
- Atp1b3 (ATPase Na+/K+ transporting subunit beta 3)
- Slc6a20a (solute carrier family 6 member 20a)
- Atp1b1 (ATPase Na+/K+ transporting subunit beta 1)
- Slc38a4 (solute carrier family 38, member 4)
- Atp1b2 (ATPase Na+/K+ transporting subunit beta 2)
- Slc3a1 (solute carrier family 3 member 1)
- Slc14a2 (solute carrier family 14 member 2)
- Nr3c2 (nuclear receptor subfamily 3, group C, member 2)
